Organism: Homo sapiens
Source: Harmonizome dataset WikiPathways Pathways
Set type: pathway

Genes (21):
- AGPS (alkylglycerone phosphate synthase)
- CDIPT (CDP-diacylglycerol--inositol 3-phosphatidyltransferase)
- CDS2 (CDP-diacylglycerol synthase 2)
- CEPT1 (choline/ethanolamine phosphotransferase 1)
- CHKB (choline kinase beta)
- CHPT1 (choline phosphotransferase 1)
- CRLS1 (cardiolipin synthase 1)
- GK (glycerol kinase)
- GNPAT (glyceronephosphate O-acyltransferase)
- GPD1 (glycerol-3-phosphate dehydrogenase 1)
- LPIN1 (lipin 1)
- LPIN2 (lipin 2)
- MOGAT3 (monoacylglycerol O-acyltransferase 3)
- PCYT2 (phosphate cytidylyltransferase 2, ethanolamine)
- PEMT (phosphatidylethanolamine N-methyltransferase)
- PGS1 (phosphatidylglycerophosphate synthase 1)
- PI4K2A (phosphatidylinositol 4-kinase type 2 alpha)
- PIP5K1A (phosphatidylinositol-4-phosphate 5-kinase type 1 alpha)
- PLA2G2A (phospholipase A2 group IIA)
- PTDSS1 (phosphatidylserine synthase 1)
- PTPMT1 (protein tyrosine phosphatase mitochondrial 1)

Gene set: Glycerophospholipid Biosynthetic Pathway(Homo sapiens)
Link: http://www.wikipathways.org/instance/WP2533_r84117
